# plasma membrane bounded cell projection organization

Organism: Gallus gallus
Source: Gene Ontology annotations
Aspect: biological process
Further genes annotated only to more specific terms: 634
Evidence codes: IEA electronic annotation

A process that is carried out at the cellular level which results in the assembly, arrangement of constituent parts, or disassembly of a plasma membrane bounded prolongation or process extending from a cell, e.g. a cilium or axon.

Genes annotated directly (2):
- LAMA5 (laminin subunit alpha 5): involved in, IEA
- CELSR2 (cadherin EGF LAG seven-pass G-type receptor 2): involved in, IEA

Identifier: GO:0120036
Parent terms: is a cell projection organization
Child terms with annotated genes: neuron projection development (330); pseudopodium organization (1); ruffle organization (11); microvillus organization (6); cilium organization (263); lamellipodium organization (22); neuron projection organization (15); plasma membrane bounded cell projection assembly (284)
